ribonucleotide metabolic process
Rattus norvegicus, Gene Ontology annotations

The chemical reactions and pathways involving a ribonucleotide, a compound consisting of ribonucleoside (a base linked to a ribose sugar) esterified with a phosphate group at either the 3' or 5'-hydroxyl group of the sugar.

Identifier: GO:0009259
Synonyms: ribonucleotide metabolism
Parent terms: is a nucleotide metabolic process; is a ribose phosphate metabolic process
Child terms with annotated genes: purine ribonucleotide metabolic process (267); pyrimidine ribonucleotide metabolic process (34); ribonucleotide biosynthetic process (131); ribonucleotide catabolic process (110); FMN metabolic process (2)
Aspect: biological process
Evidence codes: ISO sequence orthology

Genes annotated directly (1):
- Rnaseh2b (ribonuclease H2, subunit B): acts upstream of or within, ISO

Further genes annotated to more specific terms (290):
Aldob LOC134480898 Gimap7 Ptger3 Enpp1 Adcy10 Atic Myh7 Adk Myh8 Gnai3 Hspa12a Impdh2 Prps1 Ran Hspa8 Atp5f1d Col6a1 Ucp2 Ada Rora Mfsd8 Nt5c Gucy1b2 Lrrk2
Mims2 Ak1 Aldoa Bpgm Atp5mc2l1 Sult1a1 Dck Atp5pd Mthfd1-ps1 Ampd2 Cox11 Opa1 Gmpr2 Nudt5 Cox6b2 Nme2 Atp5f1e Nudt2 Uckl1 Mir100hgl Slc25a25 Pklr Taf3 Atp5f1c Uprt
Tpi1l2 Gmps Rfk Rab23 Adcy8 Gucy1b1 Bcl2l13 Prps1l1 Entpd7 Pde4d Nppc Upp1 Nt5c1a Atp5mc1 Eno1 Nme4 LOC120101714 Sult2a1 Pfkfb4 Cda Pgk2 Sult2b1 Prps2 Pde8b Fabp1
Ak4 Rhoq Nme7 Pfkp Sult1c3 Adcy3 Ntsr1 Umps mt-Atp6 Atp5mc2l2 Atp5po LOC108352348 Nppb Dhodh Pgk1 Gucy2d Tpi1l1 Ctns Hk2 Prps1l3 Cfh Hkdc1 Pfkl Nppa Uck2
Adcy5 Tpi1 Atp5mc3 Eno3 Eno2 Myh3 Ak9 Parg Pfkm Guk1 Ptger4 Atp5mf Gapdhl2 Rfk-ps3 Urah Adss2 Atp5mc2 Cmpk1 Nme3 Abcc9 Adcy4 Gart Atp7a Bad Pde2a
Ampd1 Gapdh Pde5a Atp5pf Abcc6 Gucy1a2 Adcy1 Atp5mg Sult1b1 Ppat Sult1e1 Pfkfb2 Atp5pb Hrh3 Ctps1 Guca2b Cartpt Paics Cad Nt5e Nt5m Stoml2 Fam3a Atp6v1b1 Clpx
Nudt9 Atp5f1b Vcp Entpd5 Gnat1 Urad Adcy6 Pde4a Atp6v1a Mthfd1 Aprt Selenon Epha2 Atp1b1 LOC120096209 Atp5mgl3 Tgfb1 mt-Atp8 AC110981.1 Sdha Nme5 Nme6 Ptger2 LOC134481589 Fignl1
Myh6 Lipa Efl1 Gucy2c LOC134483923 Papss1 Atp2b2 Ola1 Pde9a Atp5me Sdhd Ldhc Galt Hspa1b Adss1 Gtpbp1 Ednrb Mfn1 Dpyd Gucy2f Nudt18 Ak3 ENSRNOG00000066746 Pfas LOC120094262
Uck1 ENSRNOG00000063421 Pkml1 Atp6v1b2 Hk3 Entpd4 Gapdhs Pde10a ENSRNOG00000062879 Eno4 Atp5f1a Galk1 Atp5mc1l1 Xdh Npr1 Pde4b Foxk1 LOC246267 Impdh1 LOC134480667 Hint1l2 Ampd3 Adcy2 Adsl S100a1
Nt5c2 Atp1a2 Slc25a13 LOC100361879 Nt5c3a Fkrp Rhoa Nmnat1 Gucy1a1 Entpd1 Pde1a Gucy2g Adnp Npr2 Gda Pde4c Itpa Gck Mttp Upb1 Ctps2 Pgam1 Hspa1a ENSRNOG00000066253 Gapdhl10
Enpp3 AABR07028748.1 Pfkfb3 Parp1 Adcy7 Ak2 Adcyap1r1 Nt5c1b Hint1 Gapdhl3 Upp2 Rundc3a Adpgk Nme1 Dlgap2 LOC120097069 Dpys Pkm Aldoart2 Entpd6 Pgk1l1 Ak5 Pnp Sdhc Adcyap1
Adcy9 Foxk2 Papss2 Cacnb4 Pfkfb1 Sdhb Letmd1 Hprt1 Pde7a Gpi Aldoc Pgam2 AABR07071101.1 Gucy2e Hk1
